# RNA polymerase II preinitiation complex assembly

Organism: Arabidopsis thaliana
Source: Gene Ontology annotations
Aspect: biological process
Evidence codes: IBA biological aspect of ancestor; IEA electronic annotation

The formation of a large multiprotein-DNA complex that self-assembles on gene promoter through the sequential recruitment of the general initiation factors that compose the preinitiation complex (PIC) (which may include TFIIA, TFIIB, TFIID, TFIIE, TFIIF, and TFIIH complexes). The PIC engages RNA polymerase II on its DNA template strand and sparks polymerization of the first few RNA nucleotides of the nascent transcript, of which 8 are base-paired with the DNA template within a DNA bubble. PIC assembly may result in a pause step, which marks the end of the PIC assembly and may be followed by promoter clearance (exact synonym: promoter escape). For RNA polymerase II PIC assembly is preceded by the formation of a nucleosome-free region that allows the transcription machinery to access the promoter DNA.

Genes annotated directly (2):
- TAF11 (TBP-associated factor 11): involved in, IEA; IBA
- TAF11b (TBP-associated factor 11B): involved in, IEA; IBA

Genes annotated directly: involved in, IBA (9):
AT4G24440 EER4 HAF01 HAF2 TAF12 TAF6B TAF7 TAFII21 TAFII59

Identifier: GO:0051123
Synonyms: RNA polymerase II transcription PIC biosynthesis; RNA polymerase II transcription PIC formation; RNA polymerase II transcriptional preinitiation complex assembly; RNA polymerase II transcriptional preinitiation complex formation
Parent terms: is a transcription preinitiation complex assembly; part of transcription initiation at RNA polymerase II promoter
